# Warburg Effect

Organism: Homo sapiens
Source: SMPDB, Enrichment Map gene sets

Genes (41):
Aldo, Cs1, DLAT, DLD, DLST, Eno, Fum1, G6PD, Gapdh1, GLS, H6PD, Hex-T, Idh, IDH3A, Irp-1A, mAcon2, Mct1, MDH1, MPC1, Oadh, PC, PDHA1, PDHB, Pfk, PGAM2,
PGD, Pgi, PGLS, PHKA2, PRKG1, RPIA, Scsalpha1, ScsbetaG, SDHA, SDHB, SDHC, SDHD, SLC1A3, SLC2A1, TALDO1P1, TKT

Identifier: SMP0087420
